Relations of Homo sapiens HSF2BP in curated interaction databases, through Pathway Commons

HSF2BP interacts with ABI2 (IntAct/BioGRID) [PMID 32296183]; ABLIM1 (IntAct/BioGRID) [PMID 32296183]; ACTN3 (IntAct/BioGRID) [PMID 32296183]; ADD1 (BioGRID) [PMID 32296183]; ANAPC16 (IntAct/BioGRID) [PMID 32296183]; ANKRD55 (IntAct/BioGRID) [PMID 32296183]; ANKS1B (IntAct/BioGRID) [PMID 32296183]; ARHGAP45 (IntAct/BioGRID) [PMID 32296183]; ARHGEF3 (IntAct/BioGRID) [PMID 32296183]; ARHGEF4 (IntAct/BioGRID) [PMID 32296183]; ARHGEF5 (IntAct/BioGRID) [PMID 32296183]; ARHGEF6 (IntAct/BioGRID) [PMID 32296183]; ARL14EP (BioGRID) [PMID 33961781]; ATOSB (IntAct/BioGRID) [PMID 32296183]; ATXN7L2 (BioGRID) [PMID 32296183]; BARD1 (IntAct/BioGRID) [PMID 32296183]; BAX (IntAct/BioGRID) [PMID 32296183]; BAZ2B (IntAct/BioGRID) [PMID 32296183]; BCAS2 (IntAct/BioGRID) [PMID 32296183]; BEND7 (IntAct/BioGRID) [PMID 32296183]; BEX2 (IntAct/BioGRID) [PMID 32296183]; BLK (IntAct/BioGRID) [PMID 32296183]; BMI1 (IntAct/BioGRID) [PMID 32296183]; BRCA2 (BioGRID) [PMID 33961781]; BRME1 (BioGRID) [PMID 33961781].
HSF2BP interacts with BYSL (IntAct/BioGRID) [PMID 32296183]; C10orf88 (IntAct/BioGRID) [PMID 32296183]; C18orf54 (IntAct/BioGRID) [PMID 32296183]; C1orf35 (IntAct/BioGRID) [PMID 32296183]; C1orf94 (IntAct/BioGRID) [PMID 32296183]; C2CD6 (IntAct/BioGRID) [PMID 32296183]; C4orf46 (IntAct/BioGRID) [PMID 32296183]; CAMSAP3 (IntAct/BioGRID) [PMID 32296183]; CARD9 (IntAct/BioGRID) [PMID 32296183]; CASS4 (IntAct/BioGRID) [PMID 32296183]; CBX8 (IntAct/BioGRID) [PMID 32296183]; CBY2 (IntAct/BioGRID) [PMID 32296183]; CCDC116 (IntAct/BioGRID) [PMID 32296183]; CCDC120 (IntAct/BioGRID) [PMID 32296183]; CCDC13 (IntAct/BioGRID) [PMID 32296183]; CCDC146 (IntAct/BioGRID) [PMID 32296183]; CCDC185 (IntAct/BioGRID) [PMID 32296183]; CCDC187 (BioGRID) [PMID 32296183]; CCDC198 (IntAct/BioGRID) [PMID 32296183]; CCDC33 (BioGRID) [PMID 32296183]; CCHCR1 (IntAct/BioGRID) [PMID 32296183]; CCSER1 (IntAct/BioGRID) [PMID 32296183]; CDC37 (IntAct/BioGRID) [PMID 32296183]; CDC73 (IntAct/BioGRID) [PMID 21900206, 32296183]; CDCA7L (IntAct/BioGRID) [PMID 32296183].
HSF2BP interacts with CDR2L (IntAct/BioGRID) [PMID 32296183]; CDYL2 (IntAct/BioGRID) [PMID 32296183]; CEP55 (IntAct/BioGRID) [PMID 32296183]; CEP57 (IntAct/BioGRID) [PMID 32296183]; CFAP263 (IntAct/BioGRID) [PMID 32296183]; CFAP90 (IntAct/BioGRID) [PMID 32296183]; CIMAP1B (IntAct/BioGRID) [PMID 32296183]; CIMAP1D (IntAct/BioGRID) [PMID 32296183]; CKS1B (IntAct/BioGRID) [PMID 32296183]; CLIP4 (IntAct/BioGRID) [PMID 32296183]; CNNM1 (IntAct/BioGRID) [PMID 32296183]; CNNM3 (IntAct/BioGRID) [PMID 32296183]; CNOT2 (IntAct/BioGRID) [PMID 32296183]; COIL (IntAct/BioGRID) [PMID 32296183]; CTSZ (IntAct/BioGRID) [PMID 32296183]; CTTNBP2 (IntAct/BioGRID) [PMID 32296183]; CTTNBP2NL (IntAct/BioGRID) [PMID 32296183]; CWF19L2 (IntAct/BioGRID) [PMID 32296183]; DALRD3 (IntAct/BioGRID) [PMID 32296183]; DCDC2B (IntAct/BioGRID) [PMID 32296183]; DEFB112 (IntAct/BioGRID) [PMID 32296183]; DMAP1 (IntAct/BioGRID) [PMID 32296183]; DMRT3 (IntAct/BioGRID) [PMID 32296183]; DOCK8 (IntAct/BioGRID) [PMID 32296183]; DPF2 (IntAct/BioGRID) [PMID 32296183].
HSF2BP interacts with DUSP13A (BioGRID) [PMID 32296183]; DUSP13B (IntAct/BioGRID) [PMID 32296183]; EAF1 (IntAct/BioGRID) [PMID 32296183]; EIF3D (IntAct/BioGRID) [PMID 32296183]; ELOA2 (IntAct/BioGRID) [PMID 32296183]; EMD (IntAct/BioGRID) [PMID 32296183]; ENKD1 (IntAct/BioGRID) [PMID 32296183]; EPHB3 (IntAct/BioGRID) [PMID 32296183]; EPM2AIP1 (IntAct/BioGRID) [PMID 32296183]; FAM107A (IntAct/BioGRID) [PMID 32296183]; FAM110A (IntAct/BioGRID) [PMID 32296183]; FAM110B (IntAct/BioGRID) [PMID 32296183]; FAM124B (IntAct/BioGRID) [PMID 32296183]; FAM161B (IntAct/BioGRID) [PMID 32296183]; FAM228A (IntAct/BioGRID) [PMID 32296183]; FAM90A1 (IntAct/BioGRID) [PMID 32296183]; FBXL9P (BioGRID) [PMID 32296183]; FBXO44 (IntAct/BioGRID) [PMID 32296183]; FHL2 (IntAct/BioGRID) [PMID 32296183]; FHL3 (IntAct/BioGRID) [PMID 32296183]; FLYWCH1 (IntAct/BioGRID) [PMID 32296183]; FUT9 (IntAct/BioGRID) [PMID 32296183]; GAS2L2 (IntAct/BioGRID) [PMID 32296183]; GAS8 (IntAct/BioGRID) [PMID 32296183]; GCM2 (IntAct/BioGRID) [PMID 32296183].
HSF2BP interacts with GEM (IntAct/BioGRID) [PMID 32296183]; GGN (IntAct/BioGRID) [PMID 32296183]; GNL3L (IntAct/BioGRID) [PMID 32296183]; GOLGA1 (IntAct/BioGRID) [PMID 32296183]; GPANK1 (IntAct/BioGRID) [PMID 32296183]; GPATCH2L (IntAct/BioGRID) [PMID 32296183]; GPBP1 (IntAct/BioGRID) [PMID 32296183]; GPKOW (IntAct/BioGRID) [PMID 32296183]; GPSM3 (IntAct/BioGRID) [PMID 32296183]; H2AC25 (IntAct/BioGRID) [PMID 32296183]; HASPIN (IntAct/BioGRID) [PMID 32296183]; HCK (IntAct/BioGRID) [PMID 32296183]; HDAC4 (IntAct/BioGRID) [PMID 32296183]; HEXIM2 (IntAct/BioGRID) [PMID 32296183]; HEY2 (IntAct/BioGRID) [PMID 32296183]; HNRNPH2 (IntAct/BioGRID) [PMID 32296183]; HOMEZ (BioGRID) [PMID 32296183]; HOXB5 (IntAct/BioGRID) [PMID 32296183]; HOXC8 (IntAct/BioGRID) [PMID 32296183]; HSBP1 (BioGRID) [PMID 33961781]; HSF1 (BioGRID) [PMID 33961781]; HSF2 (IntAct/BioGRID/HPRD) [PMID 9651507, 32296183, 33961781]; IER2 (IntAct/BioGRID) [PMID 32296183]; IKBIP (BioGRID) [PMID 33961781]; IL16 (IntAct/BioGRID) [PMID 32296183].
HSF2BP interacts with INO80B (IntAct/BioGRID) [PMID 32296183]; INPP5J (IntAct/BioGRID) [PMID 32296183]; INSYN2A (IntAct/BioGRID) [PMID 32296183]; IPMK (IntAct/BioGRID) [PMID 32296183]; IQCC (IntAct/BioGRID) [PMID 32296183]; ITGB3BP (IntAct/BioGRID) [PMID 32296183]; JRK (IntAct/BioGRID) [PMID 32296183]; KANK2 (IntAct/BioGRID) [PMID 32296183]; KAT5 (IntAct/BioGRID) [PMID 32296183]; KIAA0408 (IntAct/BioGRID) [PMID 32296183]; KIF24 (IntAct/BioGRID) [PMID 32296183]; KIF5B (IntAct/BioGRID) [PMID 32296183]; KIF9 (IntAct/BioGRID) [PMID 32296183]; KIFC3 (IntAct/BioGRID) [PMID 32296183]; KLF4 (IntAct/BioGRID) [PMID 32296183]; L3MBTL2 (IntAct/BioGRID) [PMID 32296183]; L3MBTL3 (IntAct/BioGRID) [PMID 32296183, 33961781]; L3MBTL4 (IntAct/BioGRID) [PMID 32296183]; LAGE3 (IntAct/BioGRID) [PMID 32296183]; LEP (IntAct/BioGRID) [PMID 32296183]; LGALS4 (IntAct/BioGRID) [PMID 32296183]; LMO4 (IntAct/BioGRID) [PMID 32296183]; LNX1 (IntAct/BioGRID) [PMID 32296183]; LRRC56 (IntAct/BioGRID) [PMID 32296183]; LRRN4 (IntAct/BioGRID) [PMID 32296183].
HSF2BP interacts with LUZP4 (IntAct/BioGRID) [PMID 32296183]; MAGED1 (IntAct/BioGRID) [PMID 32296183]; MAGOHB (IntAct/BioGRID) [PMID 32296183]; MAP3K5 (BioGRID) [PMID 33961781]; MARCHF7 (IntAct/BioGRID) [PMID 32296183]; MAX (BIND) [PMID 12808131]; MECOM (BioGRID) [PMID 23858473]; MEF2A (IntAct/BioGRID) [PMID 32296183]; MFAP1 (IntAct/BioGRID) [PMID 32296183]; MISP (IntAct/BioGRID) [PMID 32296183]; MKRN3 (IntAct/BioGRID) [PMID 32296183]; MTFR1 (BioGRID) [PMID 33961781]; MTMR3 (BioGRID) [PMID 33961781]; MTMR4 (BioGRID) [PMID 33961781]; MVB12A (IntAct/BioGRID) [PMID 32296183]; MYC (BIND) [PMID 12808131]; MYOZ3 (IntAct/BioGRID) [PMID 32296183]; NAB2 (IntAct/BioGRID) [PMID 32296183]; NCK2 (IntAct/BioGRID) [PMID 32296183]; NFIL3 (IntAct/BioGRID) [PMID 32296183]; NHSL2 (IntAct/BioGRID) [PMID 32296183]; NME4 (IntAct/BioGRID) [PMID 32296183]; NPPA (IntAct/BioGRID) [PMID 32296183]; NSMF (IntAct/BioGRID) [PMID 32296183]; NTAQ1 (IntAct/BioGRID) [PMID 32296183].
HSF2BP interacts with NUDT10 (IntAct/BioGRID) [PMID 32296183]; NXF1 (IntAct/BioGRID) [PMID 32296183]; OPTN (IntAct/BioGRID) [PMID 32296183]; P2RX7 (IntAct/BioGRID) [PMID 32296183]; PAK6 (IntAct/BioGRID) [PMID 32296183]; PAPSS2 (IntAct/BioGRID) [PMID 32296183]; PARD6B (IntAct/BioGRID) [PMID 32296183]; PDLIM7 (IntAct/BioGRID) [PMID 32296183]; PICK1 (IntAct/BioGRID) [PMID 32296183]; PKD2 (IntAct/BioGRID) [PMID 32296183]; PKN1 (IntAct/BioGRID) [PMID 32296183]; PKP1 (IntAct/BioGRID) [PMID 32296183]; PLB1 (IntAct/BioGRID) [PMID 32296183]; PLEKHA2 (IntAct/BioGRID) [PMID 32296183]; PLEKHA7 (IntAct/BioGRID) [PMID 32296183]; PNMA5 (IntAct/BioGRID) [PMID 32296183]; POGZ (IntAct/BioGRID) [PMID 32296183]; POLDIP3 (BioGRID) [PMID 32296183]; POMC (IntAct/BioGRID) [PMID 32296183]; PPFIBP1 (BioGRID) [PMID 33961781]; PPM1K (IntAct/BioGRID) [PMID 32296183]; PPP1R18 (IntAct/BioGRID) [PMID 32296183]; PRC1 (BioGRID) [PMID 33961781]; PRPF18 (IntAct/BioGRID) [PMID 32296183]; PRPF3 (IntAct/BioGRID) [PMID 32296183].
HSF2BP interacts with PRPF31 (IntAct/BioGRID) [PMID 32296183]; PRR5L (IntAct/BioGRID) [PMID 32296183]; PSMA1 (IntAct/BioGRID) [PMID 32296183]; PSMD14 (BioGRID) [PMID 30745168]; PSTPIP1 (IntAct/BioGRID) [PMID 32296183]; RAB11FIP2 (IntAct/BioGRID) [PMID 32296183]; RAB36 (IntAct/BioGRID) [PMID 32296183]; RAB3IL1 (IntAct/BioGRID) [PMID 32296183]; RAD51 (BioGRID) [PMID 33961781]; RAD51D (IntAct/BioGRID) [PMID 32296183]; RALY (IntAct/BioGRID) [PMID 32296183]; RBM17 (IntAct/BioGRID) [PMID 32296183]; RBM41 (IntAct/BioGRID) [PMID 32296183]; RBM48 (IntAct/BioGRID) [PMID 32296183]; RCOR3 (IntAct/BioGRID) [PMID 32296183]; REXO4 (IntAct/BioGRID) [PMID 32296183]; RIBC1 (IntAct/BioGRID) [PMID 32296183]; RIN1 (IntAct/BioGRID) [PMID 32296183]; RNF135 (IntAct/BioGRID) [PMID 32296183, 33961781]; RNF138 (BioGRID) [PMID 33961781]; RNF169 (IntAct/BioGRID) [PMID 32296183]; ROBO3 (BioGRID) [PMID 32296183]; RPS28 (IntAct/BioGRID) [PMID 32296183]; RTP5 (IntAct/BioGRID) [PMID 32296183]; SAMD1 (BioGRID) [PMID 33961781].
HSF2BP interacts with SAMD4A (IntAct/BioGRID) [PMID 32296183]; SAPCD1 (IntAct/BioGRID) [PMID 32296183]; SART1 (IntAct/BioGRID) [PMID 32296183]; SAXO1 (IntAct/BioGRID) [PMID 32296183]; SAXO4 (IntAct/BioGRID) [PMID 32296183]; SCNM1 (IntAct/BioGRID) [PMID 32296183]; SDCBP (IntAct/BioGRID) [PMID 32296183]; SELENOV (IntAct/BioGRID) [PMID 32296183]; SEMA3B (IntAct/BioGRID) [PMID 32296183]; SEMA4C (IntAct/BioGRID) [PMID 32296183]; SEPTIN1 (IntAct/BioGRID) [PMID 32296183]; SEPTIN9 (IntAct/BioGRID) [PMID 32296183]; SETDB1 (IntAct/BioGRID) [PMID 32296183, 33961781]; SH2D4A (IntAct/BioGRID) [PMID 32296183]; SHFL (IntAct/BioGRID) [PMID 32296183]; SHISA6 (IntAct/BioGRID) [PMID 32296183]; SIRPA (BioGRID) [PMID 32296183]; SLAIN1 (IntAct/BioGRID) [PMID 32296183]; SLC6A1 (IntAct/BioGRID) [PMID 32296183]; SMARCB1 (IntAct/BioGRID) [PMID 32296183]; SMARCD1 (IntAct/BioGRID) [PMID 32296183]; SMG9 (IntAct/BioGRID) [PMID 32296183]; SNAPC1 (IntAct/BioGRID) [PMID 32296183]; SNW1 (IntAct/BioGRID) [PMID 32296183]; SNX18 (IntAct/BioGRID) [PMID 32296183].
HSF2BP interacts with SNX21 (IntAct/BioGRID) [PMID 32296183]; SPATA22 (IntAct/BioGRID) [PMID 32296183]; SPEG (IntAct/BioGRID) [PMID 32296183]; SPG7 (IntAct/BioGRID) [PMID 32296183]; SPMIP4 (IntAct/BioGRID) [PMID 32296183]; SPMIP6 (IntAct/BioGRID) [PMID 32296183]; SPRED1 (IntAct/BioGRID) [PMID 32296183]; SPRY1 (IntAct/BioGRID) [PMID 32296183]; SSNA1 (BioGRID) [PMID 33961781]; SYCE1L (BioGRID) [PMID 32296183]; SYNGAP1 (IntAct/BioGRID) [PMID 32296183]; TAB2 (IntAct/BioGRID) [PMID 32296183]; TAGAP (IntAct/BioGRID) [PMID 32296183]; TASOR2 (IntAct/BioGRID) [PMID 32296183]; TBC1D1 (IntAct/BioGRID) [PMID 32296183]; TBC1D23 (BioGRID) [PMID 33961781]; TBC1D30 (IntAct/BioGRID) [PMID 32296183]; TCEA2 (IntAct/BioGRID) [PMID 32296183]; TCF19 (IntAct/BioGRID) [PMID 32296183]; TEPSIN (IntAct/BioGRID) [PMID 32296183]; TFIP11 (IntAct/BioGRID) [PMID 32296183]; THAP6 (IntAct/BioGRID) [PMID 32296183]; TMEFF2 (IntAct/BioGRID) [PMID 32296183]; TMSB4X (IntAct/BioGRID) [PMID 32296183]; TNS4 (IntAct/BioGRID) [PMID 32296183].
HSF2BP interacts with TOX2 (IntAct/BioGRID) [PMID 32296183]; TP53BP2 (BioGRID) [PMID 32296183]; TRAF5 (IntAct/BioGRID) [PMID 32296183]; TRARG1 (BioGRID) [PMID 32296183]; TSEN15 (IntAct/BioGRID) [PMID 32296183]; TSGA10IP (IntAct/BioGRID) [PMID 32296183]; TSHZ3 (IntAct/BioGRID) [PMID 32296183]; TTC23 (IntAct/BioGRID) [PMID 32296183]; TTC9C (IntAct/BioGRID) [PMID 32296183]; TULP3 (IntAct/BioGRID) [PMID 32296183]; UBE2I (BioGRID) [PMID 17709345]; UPF2 (BioGRID) [PMID 15231747]; UPRT (IntAct/BioGRID) [PMID 32296183]; USP20 (BioGRID) [PMID 32296183]; VEZF1 (IntAct/BioGRID) [PMID 32296183]; VHL (IntAct/BioGRID) [PMID 32296183]; VPS45 (BioGRID) [PMID 33961781]; VPS72 (IntAct/BioGRID) [PMID 32296183]; WASF1 (IntAct/BioGRID) [PMID 32296183]; WASHC1 (BioGRID) [PMID 32296183]; WDR25 (IntAct/BioGRID) [PMID 32296183]; YJU2B (IntAct/BioGRID) [PMID 32296183]; ZBTB16 (IntAct/BioGRID) [PMID 32296183]; ZBTB42 (IntAct/BioGRID) [PMID 32296183]; ZC2HC1C (IntAct/BioGRID) [PMID 32296183].
HSF2BP interacts with ZCWPW2 (IntAct/BioGRID) [PMID 32296183]; ZFC3H1 (IntAct/BioGRID) [PMID 32296183]; ZGPAT (IntAct/BioGRID) [PMID 32296183]; ZNF185 (IntAct/BioGRID) [PMID 32296183]; ZNF250 (IntAct/BioGRID) [PMID 32296183]; ZNF417 (IntAct/BioGRID) [PMID 32296183]; ZNF511 (IntAct/BioGRID) [PMID 32296183]; ZNF564 (IntAct/BioGRID) [PMID 32296183]; ZNF581 (IntAct/BioGRID) [PMID 32296183]; ZNF587 (IntAct/BioGRID) [PMID 32296183]; ZNF648 (IntAct/BioGRID) [PMID 32296183]; ZNF688 (IntAct/BioGRID) [PMID 32296183]; ZNF774 (IntAct/BioGRID) [PMID 32296183]; ZNF785 (BioGRID) [PMID 32296183]; ZNF835 (IntAct/BioGRID) [PMID 32296183]; ZNF84 (IntAct/BioGRID) [PMID 32296183]; ZNF844 (IntAct/BioGRID) [PMID 32296183].